GO term: GABA shunt
Species: Drosophila melanogaster
Database: Gene Ontology annotations
Description: The chemical reactions and pathways resulting in the formation of succinate from L-glutamate via gamma-aminobutyrate (GABA), bypassing two steps of the TCA cycle. It operates through the sequential conversion of glutamate to GABA by glutamate decarboxylase, transamination of GABA to succinic semialdehyde by GABA transaminase, and oxidation of succinic semialdehyde to succinate by succinate semialdehyde dehydrogenase.
Identifier: GO:0006540
Synonyms: 4-aminobutyrate shunt; gamma aminobutyrate shunt; gamma-aminobutyrate shunt; glutamate decarboxylation to succinate
Parent terms: is a succinate metabolic process; is a glutamate metabolic process; is a proteinogenic amino acid metabolic process
Aspect: biological process
Evidence codes: IEA electronic annotation; IMP mutant phenotype; ISS sequence or structural similarity

Genes annotated directly (3):
- Ssadh (Succinic semialdehyde dehydrogenase): involved in, ISS
- Gabat (gamma-aminobutyric acid transaminase): involved in, IMP PMID:24637426; IMP PMID:26124278; IEA
- Gad1 (Glutamic acid decarboxylase 1): involved in, ISS
